regulation of protein localization to cell surface
Homo sapiens, Gene Ontology annotations

Any process that modulates the frequency, rate or extent of protein localization to the cell surface.

Identifier: GO:2000008
Synonyms: regulation of protein localisation at cell surface; regulation of protein localization at cell surface
Parent terms: is a regulation of protein localization
Regulates: regulates protein localization to cell surface
Child terms with annotated genes: negative regulation of protein localization to cell surface (11); positive regulation of protein localization to cell surface (18)
Aspect: biological process
Evidence codes: IDA direct assay; IMP mutant phenotype; ISS sequence or structural similarity; TAS traceable author statement

Genes annotated directly (9):
- ABCA2 (ATP binding cassette subfamily A member 2): involved in, ISS (has input NCSTN) PMID:22086926
- BDNF (brain derived neurotrophic factor): involved in, TAS (has input GRIA2) PMID:12130635
- CTNNB1 (catenin beta 1): involved in, IDA PMID:19996314
- EGF (epidermal growth factor): involved in, IDA PMID:19996314
- HFE (homeostatic iron regulator): involved in, IMP (has input TFR2; occurs in duodenum) PMID:12704209
- KCNAB2 (potassium voltage-gated channel subfamily A regulatory beta subunit 2): involved in, ISS
- RAB11B (RAB11B, member RAS oncogene family): involved in, IMP PMID:20717956
- RAB11FIP5 (RAB11 family interacting protein 5): involved in, IMP PMID:20717956
- TOR1A (torsin family 1 member A): acts upstream of positive effect, IMP PMID:15505207

Further genes annotated to more specific terms (28):
CACHD1, MIR520B, NEDD4L, STX3, RANGRF, HSP90AB1, EPHB2, COMMD1, TMEM35A, MAP1A, SNX33, PICALM, MIR520E, GPD1L, CAV3, ARF6, GPM6B, TYROBP, ACTN2, TNF, LEPROT, GOPC, TAX1BP3, STX4, AKT1,
RIC3, ABCA7, TM2D3
